Relations of Homo sapiens MAZ in curated interaction databases, through Pathway Commons

MAZ interacts with AIM2 (IntAct/BioGRID) [PMID 25665578]; APEX1 (BioGRID) [PMID 34079125]; APOD (IntAct/BioGRID) [PMID 28514442, 33961781]; ARHGEF19 (IntAct/BioGRID) [PMID 32203420]; BPTF (BioGRID/HPRD) [PMID 10727212, 15379550]; BRD1 (BioGRID) [PMID 31753913]; CCL22 (IntAct) [PMID 33179750]; CCL24 (IntAct) [PMID 33179750]; CCL26 (IntAct) [PMID 33179750]; CDC14B (IntAct/BioGRID) [PMID 27880917]; CDK7 (IntAct/BioGRID) [PMID 29568061]; CENPA (BioGRID) [PMID 34079125]; CIC (BioGRID) [PMID 29844126]; CSF2 (IntAct) [PMID 33179750]; CSNK2A1 (BioGRID/HPRD) [PMID 10448092]; CUL3 (BioGRID) [PMID 35563538]; CXCL2 (IntAct) [PMID 33179750]; CXCL5 (IntAct) [PMID 33179750]; DCC (IntAct/BioGRID/HPRD) [PMID 11527412, 12509857]; DDRGK1 (BioGRID) [PMID 32807901]; DMRTB1 (BioGRID) [PMID 34133714]; DPF2 (BioGRID) [PMID 28533407]; EEA1 (IntAct/BioGRID) [PMID 29568061]; EHMT2 (BioGRID) [PMID 34133714]; EP300 (BioGRID) [PMID 33742100].
MAZ interacts with ESR1 (IntAct/BioGRID) [PMID 31527615]; EWSR1 (BioGRID) [PMID 24999758]; EZH2 (BioGRID) [PMID 27634302]; FBL (IntAct/BioGRID) [PMID 29568061]; FOS (IntAct/BioGRID) [PMID 19028685]; FZR1 (BioGRID) [PMID 33306668]; GRHL1 (IntAct) [PMID 35013237]; GSK3B (IntAct/BioGRID) [PMID 29568061]; H2AC4 (BioGRID) [PMID 27248496]; H2AC8 (BioGRID) [PMID 27248496]; H2BC10 (BioGRID) [PMID 34079125]; H2BC4 (BioGRID) [PMID 34079125]; H2BC6 (BioGRID) [PMID 34079125]; H2BC7 (BioGRID) [PMID 34079125]; H2BC8 (BioGRID) [PMID 34079125]; H3-3A (BioGRID) [PMID 36089195]; H3-3B (BioGRID) [PMID 36089195]; H4C1 (BioGRID) [PMID 30804502]; H4C11 (BioGRID) [PMID 30804502]; H4C12 (BioGRID) [PMID 30804502]; H4C13 (BioGRID) [PMID 30804502]; H4C14 (BioGRID) [PMID 30804502]; H4C15 (BioGRID) [PMID 30804502]; H4C16 (BioGRID) [PMID 30804502]; H4C2 (BioGRID) [PMID 30804502].
MAZ interacts with H4C3 (BioGRID) [PMID 30804502]; H4C4 (BioGRID) [PMID 30804502]; H4C5 (BioGRID) [PMID 30804502]; H4C6 (BioGRID) [PMID 30804502]; H4C8 (BioGRID) [PMID 30804502]; H4C9 (BioGRID) [PMID 30804502]; HDLBP (BioGRID) [PMID 36244648]; HECW2 (BioGRID) [PMID 24163370]; HTT (IntAct) [PMID 32814053]; IL15 (IntAct) [PMID 33179750]; IL17B (IntAct) [PMID 33179750]; IL1RN (IntAct) [PMID 33179750]; IL23A (IntAct) [PMID 33179750]; IL25 (IntAct) [PMID 33179750]; IL31 (IntAct) [PMID 33179750]; JUN (IntAct/BioGRID) [PMID 19028685]; KDM4D (IntAct/BioGRID) [PMID 24981860]; KEAP1 (IntAct/BioGRID) [PMID 19615732]; KLF15 (IntAct/BioGRID) [PMID 35016035, 35140242]; KLF5 (IntAct/BioGRID) [PMID 35140242]; KLF8 (IntAct/BioGRID) [PMID 35140242]; KRT31 (BioGRID) [PMID 34133714]; KRTAP10-9 (IntAct/BioGRID) [PMID 32296183]; LRRK2 (IntAct) [PMID 31046837]; LTA (IntAct) [PMID 33179750].
MAZ interacts with MAPK14 (IntAct/BioGRID) [PMID 23602568]; MOV10 (BioGRID) [PMID 22658674]; MYC (BioGRID) [PMID 35013218, 36424410]; MYCN (BioGRID) [PMID 35013218]; MYO10 (IntAct) [PMID 11527412]; NCBP3 (IntAct) [PMID 26382858]; NOTCH2 (BioGRID) [PMID 33961781]; NXF1 (BioGRID) [PMID 22658674]; OGT (BioGRID) [PMID 32994395]; OTUB1 (IntAct/BioGRID) [PMID 26752685]; PICK1 (IntAct/BioGRID) [PMID 32296183]; PLEKHA4 (BioGRID) [PMID 31091453]; PRKN (BioGRID) [PMID 32929329]; PTBP3 (IntAct) [PMID 22575643]; RAF1 (BioGRID) [PMID 36244648]; RBPMS (BioGRID) [PMID 34133714]; RC3H1 (BioGRID) [PMID 30209976]; RC3H2 (BioGRID) [PMID 30209976]; RNF4 (BioGRID) [PMID 29180619]; SNRNP70 (BioGRID) [PMID 29802200]; STAU1 (BioGRID) [PMID 36232890]; TAX1BP1 (BioGRID) [PMID 33545068]; TBX5 (BioGRID) [PMID 35182466]; TCF7L2 (IntAct/BioGRID) [PMID 30833792]; TEAD1 (IntAct/BioGRID) [PMID 35140242].
MAZ interacts with TIAM1 (IntAct/BioGRID) [PMID 32203420]; TNFSF10 (IntAct) [PMID 33179750]; TOLLIP (BioGRID) [PMID 33545068]; TRIM31 (BioGRID) [PMID 34650049]; TRIP13 (BioGRID) [PMID 35831314]; UBE2O (BioGRID) [PMID 34921745]; UFL1 (BioGRID) [PMID 32807901]; YWHAG (IntAct/BioGRID) [PMID 36931259]; YWHAH (IntAct/BioGRID) [PMID 36931259]; ZNF330 (BioGRID) [PMID 34079125]; ZRANB1 (BioGRID) [PMID 35944360].
MAZ is in a complex with FOS (CORUM) [PMID 19028685]; JUN (CORUM) [PMID 19028685].